OSR2 (odd-skipped related transciption factor 2)
Homo sapiens, ChEA3 tissue library, circulatory

Content: genes co-expressed with the factor in samples of this tissue

Co-expressed genes (300):
ELANE, PGM5P4, HBE1, OR7E47P, NKX6-1, SST, SLITRK6, HBBP1, RSPO1, AC104389.2, FTLP16, ADAMTS8, RP11-2G1.2, CDX1, MTCYBP16, RP11-399D15.1, MASP1, ASS1P6, PUDPP1, GSTM5, TRBV7-9, SMPDL3A, IQSEC3, SGCZ, ADAM33,
CH17-13I23.2, HS6ST1, QSOX1, GNG5P1, SNAP25, SCML2P1, PTGER1, KCNG2, DEFB108E, HR, PLPP3, BDKRB2, RP11-467I20.5, AMBP, LCE2B, SEMA3B, SMIM43, LCE2C, RIPOR3, CLDN23, RP11-144C9.1, GUCA1A, TRBV5-8, FGFR4, SOCS1,
CHN1, RP11-114M1.3, SPON2, TCF21, TWIST2, WNT5A, MRGPRF, DCN, ACOT12, VWA5A, F10, TMEM190, PRRX2, LAYN, RP5-1024G6.9, DENND2A, KRT16P4, SLC38A4, C10orf105, CALY, CDK15, AVPI1, SLC13A2, HMGCLL1, GAPDHP26,
GCK, SERPINF1, TMEM119, LTBP4, ANGPTL2, OR8G5, MFAP4, RPS26P4, RASL11A, TRPA1, PRRT1, ATP6V0CP3, TNFRSF19, GLIS1, DTX4, FIBIN, IGFBP4, PXK, ADH1A, PCOLCE, PLEKHO2, CD248, SELENBP1, GLI1, HBG1,
FBLN1, INS-IGF2, MMP23A, CYGB, CCBE1, PODNL1, PODN, SLC51B, LRRN4CL, RP11-305A4.5, IPPKP1, HBD, LINC02881, GTF2IP1, TBX2, NKX2-6, PTN, GSTM4, RP11-618K16.4, IGFBP5, ALX4, EEF1A1P20, JDP2, SOWAHD, SIX1,
RNF112, TMEFF2, OR10Q1, BHMT2, VSIR, FZD7, NR2F1, TWSG1, PC, ALPL, NBPF3, PF4V1, RP11-12D5.5, ESPNL, C14orf132, RP11-421B23.2, RP11-449I17.9, NPY, CAPNS1P1, COX6B1P2, E2F6P2, GS1-541M1.2, MTRNR2L9, RP11-390C19.1, GS1-259H13.13,
CTD-2533K21.2, EEF1A1P37, MTND6P13, SLC1A5, ADM, SMOC1, RP11-782K4.1, RP11-759A9.2, PRYP6, PNMA8B, FLRT1, EHBP1, TOMM20P3, PGA5, GGT7, DNM1, A4GNT, CCDC177, EEF1A1P21, RP11-589C21.1, FOXF1, TBC1D2B, PCDH18, RP11-168A11.4, GLT8D2,
JAKMIP3, RPS12P18, SNAI2, RP11-797H7.1, LLPHP1, RAB3IL1, CPA6, RSPO2, CXCL12, GS1-388B5.1, MAMLD1, HGF, MMP23B, KREMEN1, PDGFRB, RARG, C4A, MAB21L1, SMIM10, CRYGN, EFS, KNDC1, RPL23AP84, SLC67A1, SNX21,
NID2, FAIM2, MTCO3P42, PDE5A, VASN, CTSC, WIPI1, ECM1, AKAP8P1, CTC-550M4.1, SVEP1, FZD2, PMP22, PRCD, DMGDH, LEFTY1, C1QTNF9B, SECTM1, MKX, MAPK15, COL11A1, OR7K1P, ADAMTS1, MTCO1P18, OLFML3,
SLC6A9, TRPC3, MPPE1, PITX2, RPSAP27, TNFRSF11B, FBLN5, SAMD11, GPR78, NUMBL, IRS1, MXRA8, LURAP1L, FBN2, AMOT, ZCCHC24, RAP2CP1, FTLP1, RP11-270L13.1, SFRP1, ANKRD35, MFF, ATF5, FTLP4, ATP6V1B1,
ELOVL3, MICD, PCDHGB7, DLST, RP11-404E12.1, AC026369.1, C1RL, TRAV30, RASL12, ENPP2, SLC9A9, ANO4, CCDC33, TBC1D3C, COL6A1, NAALADL1, IL10RB, RPL7AP57, PHGDH, RP11-163O19.1, GOLGA8VP, ACOX2, C1R, CTD-2313J17.3, GLDN,
ANKRD65, ADGRD1, RP11-554D14.1, LGALS3, CYP39A1, METTL24, MTND6P12, OR5AC4P, ROR2, RARRES2, COL1A1, RPL39P38, F2RL2, SLC1A7, PSG5, PIANP, SLC13A3, SNED1, WNT16, NR1H3, RP11-561C5.7, RCOR2, PTGES, THPO, SMTNL2
